# cardiocyte differentiation

Organism: Mus musculus
Source: miEAA, miRPathDB GO Biological process mature

microRNAs (2):
mmu-miR-142a-5p mmu-miR-186-5p
